Organism: Schizosaccharomyces pombe
Source: PomBase single-locus phenotype annotations (part 2 of 2)

Genes whose perturbation gives this phenotype, continued:
- ntu1: ntu1delta (deletion, Flow cytometry data) PMID:33260998
- ntu2: ntu2delta (deletion, Flow cytometry data) PMID:33260998
- nud3: nud3delta (deletion, Flow cytometry data) PMID:33260998
- obr1: obr1delta (deletion, Flow cytometry data) PMID:33260998
- oca3 (TPR repeat-containing protein Oca3): oca3delta (deletion, Flow cytometry data) PMID:33260998
- ofd2: ofd2delta (deletion, Flow cytometry data) PMID:33260998
- oga1: oga1delta (deletion, Flow cytometry data) PMID:33260998
- pac2: pac2delta (deletion, Flow cytometry data) PMID:33260998
- pac4: pac4delta (deletion, Flow cytometry data) PMID:33260998
- paf1: paf1delta (deletion, Flow cytometry data) PMID:33260998
- pap1: pap1delta (deletion, Flow cytometry data) PMID:33260998
- pas4: pas4delta (deletion, Flow cytometry data) PMID:33260998
- pcf1: pcf1delta (deletion, Flow cytometry data) PMID:33260998
- pcf2 (CAF assembly factor complex subunit B Pcf2): pcf2delta (deletion, Flow cytometry data) PMID:33260998
- pcf3: pcf3delta (deletion, Flow cytometry data) PMID:33260998
- pdi2: pdi2delta (deletion, Flow cytometry data) PMID:33260998
- pdi3: pdi3delta (deletion, Flow cytometry data) PMID:33260998
- pdk1: pdk1delta (deletion, Flow cytometry data) PMID:33260998
- pdp1: pdp1delta (deletion, Flow cytometry data) PMID:33260998
- pdp3: pdp3delta (deletion, Flow cytometry data) PMID:33260998
- pex12: pex12delta (deletion, Flow cytometry data) PMID:33260998
- pex8: pex8delta (deletion, Flow cytometry data) PMID:33260998
- pfd1: pfd1delta (deletion, Flow cytometry data) PMID:33260998
- pfd2: pfd2delta (deletion, Flow cytometry data) PMID:33260998
- pfd4 (prefoldin subunit 4): pfd4delta (deletion, Flow cytometry data) PMID:33260998
- pfd5: pfd5delta (deletion, Flow cytometry data) PMID:33260998
- pfd6: pfd6delta (deletion, Flow cytometry data) PMID:33260998
- phb2: phb2delta (deletion, Flow cytometry data) PMID:33260998
- php2: php2delta (deletion, Flow cytometry data) PMID:33260998
- php3: php3delta (deletion, Flow cytometry data) PMID:33260998
- php5 (CCAAT-binding factor complex histone fold subunit Php5): php5delta (deletion, Flow cytometry data) PMID:33260998
- phx1: phx1delta (deletion, Flow cytometry data) PMID:33260998
- pib1: pib1delta (deletion, Flow cytometry data) PMID:33260998
- pin1: pin1delta (deletion, Flow cytometry data) PMID:33260998
- pkl1: pkl1delta (deletion, Flow cytometry data) PMID:33260998
- pku70: pku70delta (deletion, Flow cytometry data) PMID:33260998
- pku80 (Ku domain protein Pku80): pku80delta (deletion, Flow cytometry data) PMID:33260998
- pli1: pli1delta (deletion, Flow cytometry data) PMID:33260998
- pms1: pms1delta (deletion, Flow cytometry data) PMID:33260998
- png3: png3delta (deletion, Flow cytometry data) PMID:33260998
- pob3: pob3delta (deletion, Flow cytometry data) PMID:33260998
- pof13: pof13delta (deletion, Flow cytometry data) PMID:33260998
- pof14: pof14delta (deletion, Flow cytometry data) PMID:33260998
- pog1: pog1delta (deletion, Flow cytometry data) PMID:33260998
- pol4: pol4delta (deletion, Flow cytometry data) PMID:33260998
- poz1: poz1delta (deletion, Flow cytometry data) PMID:33260998
- ppe1: ppe1delta (deletion, Flow cytometry data) PMID:33260998
- ppi1: ppi1delta (deletion, Flow cytometry data) PMID:33260998
- ppk15: ppk15delta (deletion, Flow cytometry data) PMID:33260998
- ppk9: ppk9delta (deletion, Flow cytometry data) PMID:33260998
- pqr1: pqr1delta (deletion, Flow cytometry data) PMID:33260998
- prr1 (stress-responsive DNA-binding transcription factor Prr1): prr1delta (deletion, Flow cytometry data) PMID:33260998
- prt1: prt1delta (deletion, Flow cytometry data) PMID:33260998
- prw1: prw1delta (deletion, Flow cytometry data) PMID:33260998
- psi1: psi1delta (deletion, Flow cytometry data) PMID:33260998
- psl1: psl1delta (deletion, Flow cytometry data) PMID:33260998
- pso2: pso2delta (deletion, Flow cytometry data) PMID:33260998
- pub2: pub2delta (deletion, Flow cytometry data) PMID:33260998
- pub3: pub3delta (deletion, Flow cytometry data) PMID:33260998
- pxd1: pxd1delta (deletion, Flow cytometry data) PMID:33260998
- rad16: rad16delta (deletion, Flow cytometry data) PMID:33260998
- rad17 (RFC-like checkpoint protein Rad17): rad17delta (deletion, Flow cytometry data) PMID:33260998
- rad2: rad2delta (deletion, Flow cytometry data) PMID:33260998
- rad3: rad3delta (deletion, Flow cytometry data) PMID:33260998
- rad54: rad54delta (deletion, Flow cytometry data) PMID:33260998
- rad57 (DNA recombination mediator, RecA family ATPase Rad57/Rhp57): rad57delta (deletion, Flow cytometry data) PMID:33260998
- rad8: rad8delta (deletion, Flow cytometry data) PMID:33260998
- rad9: rad9delta (deletion, Flow cytometry data) PMID:33260998
- raf1 (CLRC ubiquitin ligase complex WD repeat subunit Raf1/Dos1): raf1delta (deletion, Flow cytometry data) PMID:33260998
- raf2: raf2delta (deletion, Flow cytometry data) PMID:33260998
- rap1: rap1delta (deletion, Flow cytometry data) PMID:33260998
- rdh54: rdh54delta (deletion, Flow cytometry data) PMID:33260998
- rdl1: rdl1delta (deletion, Flow cytometry data) PMID:33260998
- reb1: reb1delta (deletion, cell growth assay) PMID:27738016
- rec11: rec11delta (deletion, Flow cytometry data) PMID:33260998
- rec12 (DNA topoisomerase type II (DSB-forming) Rec12/Spo11): rec12delta (deletion, Flow cytometry data) PMID:33260998
- rep1: rep1delta (deletion, Flow cytometry data) PMID:33260998
- res2: res2delta (deletion, Flow cytometry data) PMID:33260998
- rev1: rev1delta (deletion, Flow cytometry data) PMID:33260998
- rev7: rev7delta (deletion, Flow cytometry data) PMID:33260998
- rex2: rex2delta (deletion, Flow cytometry data) PMID:33260998
- rfp1: rfp1delta (deletion, Flow cytometry data) PMID:33260998
- rhp14 (DNA repair protein): rhp14delta (deletion, Flow cytometry data) PMID:33260998
- rhp18: rhp18delta (deletion, Flow cytometry data) PMID:33260998
- rhp23: rhp23delta (deletion, Flow cytometry data) PMID:33260998
- rhp26 (SNF2 family helicase Rhp26): rhp26delta (deletion, Flow cytometry data) PMID:33260998
- rhp41: rhp41delta (deletion, Flow cytometry data) PMID:33260998
- rhp6: rhp6delta (deletion, Flow cytometry data) PMID:33260998
- rik1: rik1delta (deletion, Flow cytometry data) PMID:33260998
- rlp1: rlp1delta (deletion, Flow cytometry data) PMID:33260998
- rmn1: rmn1delta (deletion, Flow cytometry data) PMID:33260998
- rnf10: rnf10delta (deletion, Flow cytometry data) PMID:33260998
- rnf13: rnf13delta (deletion, Flow cytometry data) PMID:33260998
- rpa12: rpa12delta (deletion, cell growth assay) PMID:27738016
- rpa34: rpa34delta (deletion, Flow cytometry data) PMID:33260998
- rpb9: rpb9delta (deletion, Flow cytometry data) PMID:33260998
- rpn10: rpn10delta (deletion, Flow cytometry data) PMID:33260998
- rpn1302: rpn1302delta (deletion, Flow cytometry data) PMID:33260998
- rpn501: rpn501delta (deletion, Flow cytometry data) PMID:33260998
- rpn502: rpn502delta (deletion, Flow cytometry data) PMID:33260998
- rrp1: rrp1delta (deletion, Flow cytometry data) PMID:33260998
- rsc1: rsc1delta (deletion, Flow cytometry data) PMID:33260998
- rsc4: rsc4delta (deletion, Flow cytometry data) PMID:33260998
- rsp1: rsp1delta (deletion, Flow cytometry data) PMID:33260998
- rsv2: rsv2delta (deletion, Flow cytometry data) PMID:33260998
- rtt106: rtt106delta (deletion, Flow cytometry data) PMID:33260998
- rxt2 (Clr6 and Rpd3L histone deacetylase complex subunit Rxt2): rxt2delta (deletion, Flow cytometry data) PMID:33260998
- saf1: saf1delta (deletion, Flow cytometry data) PMID:33260998
- sco1: sco1delta (deletion, Flow cytometry data) PMID:33260998
- sde2: sde2delta (deletion, Flow cytometry data) PMID:33260998
- sea3: sea3delta (deletion, Flow cytometry data) PMID:33260998
- sea4: sea4delta (deletion, Flow cytometry data) PMID:33260998
- sec63: sec63delta (deletion, Flow cytometry data) PMID:33260998
- sen1: sen1delta (deletion, Flow cytometry data) PMID:33260998
- set2: set2delta (deletion, Flow cytometry data) PMID:33260998
- set5: set5delta (deletion, Flow cytometry data) PMID:33260998
- set6: set6delta (deletion, Flow cytometry data) PMID:33260998
- sgf29: sgf29delta (deletion, Flow cytometry data) PMID:33260998
- sgo1: sgo1delta (deletion, Flow cytometry data) PMID:33260998
- sgo2: sgo2delta (deletion, Flow cytometry data) PMID:33260998
- shf1 (histone H2B-K119 ubiquitin ligase complex (HULC) subunit Shf1): shf1delta (deletion, Flow cytometry data) PMID:33260998
- shg1: shg1delta (deletion, Flow cytometry data) PMID:33260998
- sim3: sim3delta (deletion, Flow cytometry data) PMID:33260998
- sir2: sir2delta (deletion, Flow cytometry data) PMID:33260998
- slm9: slm9delta (deletion, Flow cytometry data) PMID:33260998
- slx1: slx1delta (deletion, Flow cytometry data) PMID:33260998
- slx4: slx4delta (deletion, Flow cytometry data) PMID:33260998
- smd3: smd3delta (deletion, Flow cytometry data) PMID:33260998
- snd1: snd1delta (deletion, Flow cytometry data) PMID:33260998
- snt2: snt2delta (deletion, Flow cytometry data) PMID:33260998
- snu23: snu23delta (deletion, Flow cytometry data) PMID:33260998
- spc19 (DASH complex subunit Spc19): spc19delta (deletion, Flow cytometry data) PMID:33260998
- spf31: spf31delta (deletion, Flow cytometry data) PMID:33260998
- spo15 (mitotic and meiotic spindle pole body protein, gamma tubulin complex linker-related Spo15): spo15delta (deletion, Flow cytometry data) PMID:33260998
- SPOM_SPAC1071.09C: djc9delta (deletion, Flow cytometry data) PMID:33260998
- SPOM_SPAC11D3.16C: SPAC11D3.16cdelta (deletion, Flow cytometry data) PMID:33260998
- SPOM_SPAC12B10.01C (ubiquitin-protein ligase E3): hul6delta (deletion, Flow cytometry data) PMID:33260998
- SPOM_SPAC12G12.16C: SPAC12G12.16cdelta (deletion, Flow cytometry data) PMID:33260998
- SPOM_SPAC1327.01C: SPAC1327.01cdelta (deletion, Flow cytometry data) PMID:33260998
- SPOM_SPAC1687.14C: SPAC1687.14cdelta (deletion, Flow cytometry data) PMID:33260998
- SPOM_SPAC1F12.06C (DNA repair endonuclease): SPAC1F12.06cdelta (deletion, Flow cytometry data) PMID:33260998
- SPOM_SPAC1F7.11C: SPAC1F7.11cdelta (deletion, Flow cytometry data) PMID:33260998
- SPOM_SPAC23C4.09C: SPAC23C4.09cdelta (deletion, Flow cytometry data) PMID:33260998
- SPOM_SPAC25B8.11: SPAC25B8.11delta (deletion, Flow cytometry data) PMID:33260998
- SPOM_SPAC2H10.01: SPAC2H10.01delta (deletion, Flow cytometry data) PMID:33260998
- SPOM_SPAC30D11.14C: SPAC30D11.14cdelta (deletion, Flow cytometry data) PMID:33260998
- SPOM_SPAC3H8.08C: SPAC3H8.08cdelta (deletion, Flow cytometry data) PMID:33260998
- SPOM_SPAC4H3.01: SPAC4H3.01delta (deletion, Flow cytometry data) PMID:33260998
- SPOM_SPBC15C4.06C (ubiquitin-protein ligase E3): rnf181delta (deletion, Flow cytometry data) PMID:33260998
- SPOM_SPBC1604.16C: SPBC1604.16cdelta (deletion, Flow cytometry data) PMID:33260998
- SPOM_SPBC1773.12: SPBC1773.12delta (deletion, Flow cytometry data) PMID:33260998
- SPOM_SPBC28E12.02 (BICC1 family RNA-binding protein): SPBC28E12.02delta (deletion, Flow cytometry data) PMID:33260998
- SPOM_SPBC32F12.07C: SPBC32F12.07cdelta (deletion, Flow cytometry data) PMID:33260998
- SPOM_SPBC3E7.09: SPBC3E7.09delta (deletion, Flow cytometry data) PMID:33260998
- SPOM_SPBC530.11C: SPBC530.11cdelta (deletion, Flow cytometry data) PMID:33260998
- SPOM_SPBC56F2.05C: SPBC56F2.05cdelta (deletion, Flow cytometry data) PMID:33260998
- SPOM_SPBP4H10.07: SPBP4H10.07delta (deletion, Flow cytometry data) PMID:33260998
- SPOM_SPBP4H10.19C: cnx2delta (deletion, Flow cytometry data) PMID:33260998
- SPOM_SPCC18.03: SPCC18.03delta (deletion, Flow cytometry data) PMID:33260998
- SPOM_SPCC320.03: rgt1delta (deletion, Flow cytometry data) PMID:33260998
- SPOM_SPCC417.09C: sdr1delta (deletion, Flow cytometry data) PMID:33260998
- SPOM_SPCC737.07C: SPCC737.07cdelta (deletion, Flow cytometry data) PMID:33260998
- SPOM_SPCC757.04: SPCC757.04delta (deletion, Flow cytometry data) PMID:33260998
- SPOM_SPCC777.02: SPCC777.02delta (deletion, Flow cytometry data) PMID:33260998
- spp27: spp27delta (deletion, Flow cytometry data) PMID:33260998
- spt2 (histone H3-H4 chaperone Spt2): spt2delta (deletion, Flow cytometry data) PMID:33260998
- sqs2: sqs2delta (deletion, Flow cytometry data) PMID:33260998
- sre1: sre1delta (deletion, Flow cytometry data) PMID:33260998
- sre2: sre2delta (deletion, Flow cytometry data) PMID:33260998
- srs2: srs2delta (deletion, Flow cytometry data) PMID:33260998
- ssa2: ssa2delta (deletion, Flow cytometry data) PMID:33260998
- ssm4 (dynactin microtubule-binding subunit, p150-Glued Ssm4): ssm4delta (deletion, Flow cytometry data) PMID:33260998
- stb3: stb3delta (deletion, Flow cytometry data) PMID:33260998
- stc1: stc1delta (deletion, Flow cytometry data) PMID:33260998
- sub1: sub1delta (deletion, Flow cytometry data) PMID:33260998
- swd22: swd22delta (deletion, Flow cytometry data) PMID:33260998
- swi10: swi10delta (deletion, Flow cytometry data) PMID:33260998
- swi2: swi2delta (deletion, Flow cytometry data) PMID:33260998
- swi6: swi6delta (deletion, Flow cytometry data) PMID:33260998
- sws1: sws1delta (deletion, Flow cytometry data) PMID:33260998
- tas3: tas3delta (deletion, Flow cytometry data) PMID:33260998
- tbp1: tbp1-D156Y (amino_acid_mutation, Not assayed or wild type, microscopy) PMID:27738016; tbp1-D156Y (amino_acid_mutation, Not assayed or wild type, cell growth assay) PMID:27738016
- tcb2: tcb2delta (deletion, Flow cytometry data) PMID:33260998
- tcg1: tcg1delta (deletion, Flow cytometry data) PMID:33260998
- tdp1: tdp1delta (deletion, Flow cytometry data) PMID:33260998
- tel1: tel1delta (deletion, Flow cytometry data) PMID:33260998
- thi1: thi1delta (deletion, Flow cytometry data) PMID:33260998
- thi5: thi5delta (deletion, Flow cytometry data) PMID:33260998
- thp1: thp1delta (deletion, Flow cytometry data) PMID:33260998
- tlh2: tlh2delta (deletion, Flow cytometry data) PMID:33260998
- toc1: toc1delta (deletion, Flow cytometry data) PMID:33260998
- toe1: toe1delta (deletion, Flow cytometry data) PMID:33260998
- toe2: toe2delta (deletion, Flow cytometry data) PMID:33260998
- toe3 (transcription factor): toe3delta (deletion, Flow cytometry data) PMID:33260998
- toe4: toe4delta (deletion, Flow cytometry data) PMID:33260998
- top2 (DNA topoisomerase II): top2delta (deletion, Flow cytometry data) PMID:33260998
- tos4: tos4delta (deletion, Flow cytometry data) PMID:33260998
- trt1: trt1delta (deletion, Flow cytometry data) PMID:33260998
- tsn1: tsn1delta (deletion, Flow cytometry data) PMID:33260998
- ubc1: ubc1delta (deletion, Flow cytometry data) PMID:33260998
- ubc13: ubc13delta (deletion, Flow cytometry data) PMID:33260998
- ubc14: ubc14delta (deletion, Flow cytometry data) PMID:33260998
- ubc15: ubc15delta (deletion, Flow cytometry data) PMID:33260998
- ubc6: ubc6delta (deletion, Flow cytometry data) PMID:33260998
- ubc7: ubc7delta (deletion, Flow cytometry data) PMID:33260998
- ubi5: ubi5delta (deletion, Flow cytometry data) PMID:33260998
- ubr11: ubr11delta (deletion, Flow cytometry data) PMID:33260998
- ufd2: ufd2delta (deletion, Flow cytometry data) PMID:33260998
- ung1: ung1delta (deletion, Flow cytometry data) PMID:33260998
- upf1: upf1delta (deletion, Flow cytometry data) PMID:33260998
- urm1: urm1delta (deletion, Flow cytometry data) PMID:33260998
- uve1: uve1delta (deletion, Flow cytometry data) PMID:33260998
- vgl1: vgl1delta (deletion, Flow cytometry data) PMID:33260998
- vtc4: vtc4delta (deletion, Flow cytometry data) PMID:33260998
- wat1: wat1delta (deletion, Flow cytometry data) PMID:33260998
- wdr21: wdr21delta (deletion, Flow cytometry data) PMID:33260998
- whi5: whi5delta (deletion, Flow cytometry data) PMID:33260998
- wis2: wis2delta (deletion, Flow cytometry data) PMID:33260998
- wos2: wos2delta (deletion, Flow cytometry data) PMID:33260998
- xap5: xap5delta (deletion, Flow cytometry data) PMID:33260998
- xdj1: xdj1delta (deletion, Flow cytometry data) PMID:33260998
- xrc4: xrc4delta (deletion, Flow cytometry data) PMID:33260998
- yaf9: yaf9delta (deletion, Flow cytometry data) PMID:33260998

Phenotype: normal G1 to G0 transition
A cellular process phenotype in which the G1 to G0 transition is normal (i.e. indistinguishable from wild type).
Identifier: FYPO:0007553
Synonyms: normal establishment of cell quiescence; normal G1/G0 transition
Parent terms: is a regulation phenotype
